Organism: Sus scrofa
Source: Gene Ontology annotations
Aspect: molecular function
Evidence codes: IEA electronic annotation

Genes annotated directly (1):
- HIF1AN (hypoxia inducible factor 1 subunit alpha inhibitor): enables, IEA

GO term: [protein]-asparagine 3-dioxygenase activity
Catalysis of the reaction: peptidyl L-asparagine + 2-oxoglutarate + O2 = peptidyl 3-hydroxy-L-asparagine + succinate + CO2.
Identifier: GO:0036140
Synonyms: peptidyl-asparagine 3-dioxygenase activity
Parent terms: is a 2-oxoglutarate-dependent dioxygenase activity; is a catalytic activity, acting on a protein
